Transcription factor: AHRR (aryl hydrocarbon receptor repressor)
Species: Homo sapiens
Database: ChEA3 tissue library, ovary
Content: genes co-expressed with the factor in samples of this tissue

Co-expressed genes (300):
CAMK2N2, MPRIP, PLEKHG4, RAP1GAP2, FANCA, PPME1, PXN, TMEM185B, PRPS1, LY6K, MYO1C, KCTD5, PFKP, CATSPERZ, ADARB1, CTPS1, PKMYT1, AMOTL2, SMPD4, PRDM13, CDH24, ZNF598, C9orf40, NPW, SLC7A6,
HNRNPM, TEDC2, PAQR4, BARHL2, B4GALNT1, KHSRP, LIMA1, PSME3, AFG2B, FAM168B, NCAPG2, RASIP1, PTBP1, RECQL4, MAEA, RFLNB, BCL2L2-PABPN1, SACK1G, UHRF1, C1QL1, FAM241B, DUSP9, CDK2, MPP3, DHX33,
GKN1, NEFH, QSOX2, KATNB1, NLGN2, FDX1P1, CNTROB, MLLT1, PDXP, CSPG4, MCTS2, OR2T8, MCM2, HOXC11, RPA1, XXBAC-BCX105D18.9, FSCN1, AC093838.4, TK1, COX6A1P2, BEX1, ARHGAP23, TUBG1, HSPE1P3, OTP,
SRP9P1, SMIM13, NKX2-1, AC243587.1, HMGN2P5, C20orf141, ESPNL, SLC4A2, ISL2, PA2G4, CS, MYO19, UBE2G1, ZYX, ANTKMT, RP11-215A19.2, RHOBTB3, MCAM, FHL2, SHCBP1, EPHA2, PSPC1P2, TONSL, HMGA1, CDKN2A,
SNRNP200, FABP5P7, LA16C-349E11.1, SF3A2, ACTN1, KIF18B, GABRA5, GNGT2, CCN1, STAG3, STEAP1B, TLCD3A, FUBP3, COCH, SMIM45, FGFR1, DVL2, BUB1, SHB, TSR1, CDC6, TCOF1, SPINDOC, ELOVL2, FXR2,
COTL1, ANKRD63, NR2F2, C17orf100, RP11-5A19.5, CLUH, RTL8C, CORO1C, VAT1, PELP1, DUXAP6, TYMS, RP11-761N21.2, STUB1, ZNF444P1, PPIF, TXNRD1, DDX12P, MED22, MYPOP, SOX1, PRPF19, RP11-544O24.2, BRME1, AC091654.7,
SCARF2, PPRC1, PSMC3IP, FZD9, PFN1, HNRNPAB, CTD-2054N24.1, CARD10, HMGB3P13, CDCA5, FLYWCH1, GPSM1, TELO2, TRIP10, AC108463.2, PPAN-P2RY11, PRC1, IL18, RP11-82H13.2, DCUN1D5, DNTTIP1, PNPLA2, RUSC2, PRSS21, TRIO,
TNFRSF12A, UCHL1, TRMT61A, MAP7D1, SIGMAR1, KIFC3, TRIM58, EXT1, SSR4P1, HMGN2P6, EIF4EBP1, CDIP1, DLK2, RANP1, VARS1, DDX54, ALOX12B, HSPA9P1, NTN3, DNMT1, SHPK, SNX15, PLK1, HCFC1R1, IL11,
VN1R82P, NLRP10, ERCC2, GAR1, CRY1, RRS1, SMAD3, ZNF768, RP11-727A23.1, LARP1, RASD2, POLD1, RPL41P2, FUS, GS1-184P14.2, LAMC3, NETO2, PIGW, HMSD, RNPS1, HMGN2P3, RNF126, CEP85, RRM2, WDR5,
CIT, UBALD1, PRPF8, HIP1R, KCTD10, RPL23AP97, RP11-274B21.3, RP11-529F4.1, HSPB2, NFKBIL1, SLC6A8, NKX2-5, DDX11L1, TSR3, PODXL2, CCDC177, CHTF18, PUSL1, ADA, E4F1, INPP5E, SSRP1, PIGQ, RTN4R, AJUBA,
SPATC1L, RHBDL1, NDOR1, NLE1, PYGL, RPL36AP15, CFL1, LINC02693, PYCR1, RPRML, CSH1, SNRPFP1, CCDC188, TCF15, EIF3B, PATL1, MEX3D, PIMREG, PSMA2P3, ADORA2B, SEPTIN10, GTF2F1, ODC1, RPP25, FAM216A,
RP11-34P1.2, CDC45, CSH2, ZC3H18, RP11-529K1.3, EZH2, MCIDAS, AP000936.1, PVR, CHMP1A, ZDHHC7, IQGAP3, MAFA, ADGRB2, PRRC2A, RING1, RAP2CP1, KCND1, TNFRSF6B, CBY3, CDT1, SLC52A2, PACSIN2, RP11-643G16.3, CCDC86
